ventricular septum morphogenesis (GO:0060412)
Mus musculus, miEAA, GO Annotations mature

microRNAs (1):
mmu-miR-1a-3p
